GSK2299009A
Homo sapiens, Probes & Drugs

Targets (4):
- HSP90B1 (heat shock protein 90 beta family member 1): inhibitor; biochemical pActivity 5.98
- PIK3C3 (phosphatidylinositol 3-kinase catalytic subunit type 3): inhibitor; biochemical pActivity 5.93
- PIK3CB (phosphatidylinositol-4,5-bisphosphate 3-kinase catalytic subunit beta): inhibitor; biochemical pActivity 6.6
- PIK3CD (phosphatidylinositol-4,5-bisphosphate 3-kinase catalytic subunit delta): biochemical pActivity 7.0
